Factor: pqm-1 (Zinc finger transcription factor pqm-1)
Organism: Caenorhabditis elegans
Source: GTRD 18.06 (part 1 of 2)
Method: at least one ChIP-seq meta-cluster of the factor in the promoter, -1000 to +100 bp from the transcription start site

Bound genes (6079):
C01A2.10 21ur-15008 C44H9.6 C17C3.23 W07E11.1 ZC190.13 pbs-7 21ur-7206 gmps-1 sup-5 rpl-3 mir-80 cebp-1 K08H2.10 dli-1 F38B6.11 R08H2.16 C18A11.13 zip-6 Y26G10.t2 R01E6.19 fip-1 oac-20 21ur-7810 cox-6B
W02C12.2 Y65B4BR.10 sprr-2 T19D12.4 E01G4.3 F13D11.16 W04B5.5 nath-10 zip-4 M04D5.3 C35B1.2 mex-1 F36A2.9 kbrl-1 C06B3.6 C07H6.2 F16F9.1 T20F7.1 hprt-1 ZC395.5 Y94H6A.10 F42G4.5 elt-7 C25F6.14 spp-29
Y71G12B.32 eat-17 irg-8 pals-6 C49F8.11 oac-32 fbxa-90 21ur-15595 Y105C5A.24 Y62E10A.13 F22H10.3 M163.17 C51E3.10 Y111B2A.12 W02D7.8 F52E1.15 F47C8.4 C23H4.6 amph-1 fbxa-15 fkb-6 ipla-2 rfgp-2 21ur-11465 C17H12.2
mtr-4 F09F9.3 rab-5 C15B12.2 islo-1 C34B4.11 W06H8.17 ZK1098.13 vha-3 T24D8.11 emb-8 T05E12.8 linc-27 srw-54 sem-2 Y92H12A.8 C03A3.2 skr-11 gbh-1 Y47H10A.3 F47G4.12 prp-31 T28H10.2 F17E5.6 F35B12.13
rpl-6 asp-12 F38A1.11 dlgr-1 21ur-13790 K11D12.13 aat-3 T25C12.9 B0252.1 Y119D3B.21 21ur-10619 lin-28 ntl-2.1 glit-1 C17H12.8 ccch-1 gpdh-2 F52G2.3 C36E8.11 K02A11.7 jmjd-1.2 ZK1320.2 alh-1 scd-1 cest-27
Y73E7A.1 cua-1 clec-54 C09H10.13 abhd-3.1 melo-2 tts-1 lip-1 ddb-1 uig-1 clec-178 T24B8.22 nhr-130 mdt-6 taf-5 best-7 mir-392 smp-1 aqp-10 F28B1.13 prx-19 dao-4 ifo-1 T04C12.14 rpl-35A
madf-8 daf-22 Y37A1B.334 T05C3.6 Y17D7C.3 nhl-2 21ur-6599 M01H9.6 W07E11.7 snpc-3.4 vha-11 F56H9.7 T28D6.10 linc-143 21ur-3159 Y59E1B.5 T28D6.11 nhr-161 F48C5.8 F26D11.16 cct-6 C52B11.7 paqr-1 arrd-24 tctn-1
lin-35 srj-29 mec-10 F42C5.16 F18C5.t1 lgc-52 T07E3.4 rps-27 acs-2 jmjd-4 T19B4.5 21ur-7288 pgp-9 F21F3.7 C34H3.16 app-1 vha-9 clec-265 Y37E3.21 B0432.10 gsy-1 rpn-6.1 lgc-25 vps-36 ippk-1
set-4 21ur-12959 fbxa-86 dad-1 F26G1.3 C29F7.11 mrps-24 K10H10.14 mrg-1 R12C12.6 cld-1 T22A3.t1 F28E10.5 C42D4.17 plpp-1.2 H14E04.2 wrk-1 sec-16A.2 cdc-73 ttr-45 tag-120 tat-1 vps-72 T19C4.16 21ur-9245
ZK836.7 C44B7.17 gpa-17 Y24D9A.11 T16G1.15 F54C9.14 letm-1 F55A11.1 dhs-23 M01G12.9 dpf-3 C14A6.3 tatn-1 mfsd-8.3 Y66D12A.24 Y48G8AL.13 Y43F8C.13 K11H12.13 clec-89 ngat-1 scpr-1 D2024.4 C41H7.2 C46C2.2 rme-8
R186.3 C27C12.1 F38E1.6 sls-2.15 21ur-3826 F13A7.11 T24H10.11 R02D5.23 F54D5.9 C06E1.7 srlf-7 Y55F3AR.2 Y38E10A.24 Y105E8B.15 rpn-5 21ur-5 21ur-4200 dod-6 B0280.9 etr-1 scav-6 F33C8.8 ints-4 ifet-1 cyp-35A2
C34H3.18 nspg-6 T09B4.21 tes-1 eef-1B.1 F38E11.10 C24F3.7 clec-241 T14F9.16 acs-1 F36D4.11 nhr-115 F22F7.2 ard-1 C04A11.7 T18D3.1 ddo-2 cpi-2 let-502 npp-1 H35N09.t2 dct-6 fbxa-99 C53B7.8 irg-1
21ur-13331 cel-1 bath-46 col-69 cox-5A Y65A5A.t4 uncp-18 C18A3.14 btb-9 C14F11.26 F57B9.1 ugt-49 C30G12.2 ndx-6 rom-1 mrps-7 intk-1 his-37 pgp-11 cpr-3 sbt-1 F33D11.t1 atfs-1 C17C3.1 C54C6.9
F20G2.3 T06D8.9 C18E9.5 C16H3.6 ain-1 cest-13 dagl-2 ucr-2.2 C18B2.8 mcm-10 F58G6.7 F57G8.t3 Y54E10A.11 ugt-46 ppm-1.A cpt-2 vps-35 W04G3.11 peb-1 F11A5.20 pes-4 F53H8.3 D1053.3 cpn-1 plrg-1
rps-26 ZK185.3 Y38A10A.10 kreg-1 clec-5 F32H5.1 E02H4.7 Y71F9AL.21 W03F8.4 sdha-1 C38C6.9 chc-1 acs-7 pyk-2 pmp-1 tag-342 21ur-11848 Y41D4A.4 fbxa-19 21ur-6515 21ur-704 T07F10.9 pdtf-1 clec-41 hpo-19
cisd-1 srg-19 pgph-2 T28F4.4 C04A11.2 stc-1 C52B11.5 eef-1A.1 Y53C12B.1 T24A11.6 paic-1 21ur-15509 prp-40 ZC13.1 T24D8.16 vhp-1 C14F11.29 F26E4.14 rnh-2 21ur-9628 cyp-37A1 F02C12.1 lact-9 C26B2.7 F37C12.21
aqp-4 hmg-11 21ur-13673 D1044.6 dre-1 ergi-3 21ur-14200 K08B12.12 F56H11.11 F14F3.5 K01G5.10 21ur-12668 C51F7.3 C17H12.35 C03B1.14 F08B12.4 imp-2 gcst-1 fbxa-61 linc-167 spr-2 nta-1 Y54E5A.2 F13D11.4 ZK1251.3
F42C5.12 F26G1.1 psa-3 mfsd-11 AH10.10 21ur-12286 C02B4.9 F31E8.21 B0412.6 fbl-1 C29F7.9 Y71H2B.8 cyp-44A1 ech-1.1 C30C11.14 ppm-1.H zipt-11 21ur-5873 Y24D9A.9 F55A11.13 F49H6.5 try-10 ttr-37 gpcp-1 21ur-3499
mpz-3 nhr-156 R04E5.t3 F01D5.12 M7.12 ajm-1 R07E4.5 ugt-39 ZC504.13 crt-1 F56H11.9 haf-6 R12C12.7 21ur-1233 snr-3 R13H4.6 R151.11 21ur-9749 Y105C5B.19 eppl-1 ran-1 K12H4.5 magu-2 fbxa-29 21ur-6261
F49H6.16 F48G7.5 ghi-1 attf-2 Y67H2A.2 T06F4.18 T10C6.6 rabn-5 21ur-1153 nuc-1 F20D12.12 F13H10.3 sec-24.1 dpyd-1 ttc-7 M79.10 21ur-1525 clec-61 alfa-1 Y54E5A.8 W03F9.4 nhr-207 K05B2.9 C06B8.t1 nhr-136
nsy-1 F19G12.8 21ur-5251 F25E5.1 Y7A9D.65 C37E2.8 taf-3 21ur-6072 Y48B6A.21 madf-10 C50B8.5 21ur-3995 gcy-7 fzr-1 C34B7.1 hyl-1 cbp-1 scav-5 F17E5.2 gpdh-1 T07D3.2 C52G5.9 lnp-1 tag-266 gst-26
fshr-1 21ur-11392 perm-3 vps-2 T04C10.9 prom-1 baf-1 Y17D7B.7 ndua-2 21ur-3242 C46H11.2 dnj-22 Y66D12A.13 21ur-1984 B0228.7 Y73B6BL.283 C30F12.4 rps-3 paqr-2 gtl-1 vha-14 fbxa-55 K09E9.1 ZK678.11 ins-39
21ur-9934 oac-49 sqv-1 Y111B2A.33 ZK678.t1 C17C3.3 Y70C5A.5 elt-4 T24D5.4 viro-2 B0281.7 Y46E12BR.2 lec-6 B0041.8 mir-243 imb-1 F42D1.8 unc-60 21ur-13186 his-15 gad-3 mmad-1 linc-118 crn-6 F31E8.10
nsf-1 T26H5.11 nrf-6 C25F9.11 H15M21.1 trx-3 ZK822.8 ndua-8 ZK596.2 K06H7.2 spp-14 F36G9.13 21ur-8859 gex-3 col-71 ins-11 T01H3.7 meic-1 21ur-941 C10A4.13 uda-1 nape-1 T09B4.t2 dhs-14 abhd-3.2
ZC239.13 B0334.19 Y14H12A.1 dkc-1 T25B2.3 srh-269 ssup-72 ZK228.t1 C07A9.9 F22B7.t4 R03E9.8 C05D12.2 chch-3 F30H5.4 T24B8.3 Y26G10.t3 F52B10.14 cmtr-1 pnk-1 21ur-13795 iff-2 21ur-15151 plc-3 F22A3.14 rpl-22
Y73C8B.9 lem-4 rps-20 mir-8207 F48C11.6 21ur-1241 spn-4 smy-1 F38B6.12 ymel-1 anr-33 Y24D9A.10 21ur-865 clec-8 acox-1.4 C34E10.10 nhr-247 R13A5.16 spig-18 aipl-1 rpn-11 dpy-27 F35E12.4 mir-70 let-754
hxk-3 mrpr-1 dnj-12 atp-1 nhr-55 F54C9.12 F38E11.9 21ur-2722 C56A3.4 21ur-7304 gtap-2 lec-7 C04A2.16 21ur-14870 C17E4.18 21ur-15544 F15B9.t1 C47G2.22 F22B8.9 elo-1 npp-8 F08F1.3 C14B9.2 21ur-1242 nhr-35
clec-83 cyp-35C1 C52E2.3 Y106G6E.7 asm-2 mev-1 his-24 rpsa-1 F19G12.4 R02D5.3 21ur-9114 ZK783.8 T28B11.19 21ur-14252 pitr-1 E02H4.5 C16C8.t2 ZK177.3 Y49E10.18 aly-3 C34F6.18 rpl-39 gst-36 micu-1 ZK484.6
ZK1067.t1 F14H3.12 nipa-1 Y76A2B.9 F58B4.5 kqt-2 F38B7.16 21ur-12499 drl-1 21ur-2771 ppat-1 nhr-108 nfx-1 B0336.12 natc-1 rbbp-5 T25D3.4 21ur-10364 rps-6 K12B6.9 C17G10.14 ZK484.9 F32A11.1 F52D1.2 nlp-40
sri-38 F54D5.22 klp-7 K09H9.7 fmo-5 R90.9 ptrn-1 F52G3.1 fbxb-85 21ur-206 C16C2.7 fbxc-19 F17A9.4 ZC196.4 C15B12.1 F30F8.5 pdxk-1 C26C6.14 F55A11.4 egrh-2 K08D12.3 C33G3.12 ccnk-1 Y25C1A.t2 asp-1
str-101 W06G6.2 cyp-33E3 F54B11.5 F57G8.12 mrpl-47 Y57G11C.3 F43C9.1 Y73B3A.23 pha-4 cyp-13A1 pola-1 R13A1.14 W04B5.3 mrp-3 gcsh-1 F41D9.15 Y39G10AR.9 C30G12.9 ZK836.19 H41C03.3 C14F11.31 nhr-176 21ur-12373 pkc-1
thn-8 21ur-10607 clec-258 W06H8.15 rpb-7 C34F11.10 spd-5 Y18H1A.11 lips-5 K03H9.14 H09I01.2 F10C1.9 K11E4.9 C32D5.16 Y119C1B.13 ile-2 tag-294 ZK285.2 C53C7.t1 W06F12.5 gbas-1 ced-12 F33G12.t1 ndua-7 clec-53
ZK896.4 btb-16 mig-1 asp-13 rmd-2 sftb-1 F43D2.7 21ur-597 pho-1 nhr-119 T28D6.t1 W06F12.8 clec-168 haf-7 21ur-6602 nhr-144 vtip-1 F59F5.3 F42G2.5 hum-8 F47B10.10 C06B8.7 K05F1.12 M03F4.10 fkb-1
F53A9.6 elp-1 cest-9.1 swt-4 cyp-13A6 Y56A3A.31 C04A11.t1 vha-12 R12E2.11 klo-1 M28.10 rbm-26 nhr-112 wve-1 sym-2 21ur-13163 K11E4.t3 ceh-18 B0511.17 C54G7.16 cdr-4 H36N01.3 K02A6.3 cest-17 21ur-1041
cyp-13A5 elt-2 immt-1 F09E10.10 sago-2 col-151 F48D6.5 F59B1.6 K06A4.13 smc-5 zig-9 epg-6 alh-8 C14F5.10 srr-4 C31A11.13 rpl-4 F54D5.4 F57C2.5 rnf-145 acp-5 F13G3.7 tag-340 lbp-5 ddx-15
T16D1.t1 B0285.17 F53E10.1 pfs-2 Y53G8B.1 F38E9.8 tba-7 C17F4.12 F49C5.14 mdf-1 exos-2 W09D10.5 C54D10.13 W06B4.1 R03E1.t2 Y47H9C.8 21ur-11359 R10E8.3 21ur-3388 F44B9.8 trpl-5 ZK1240.9 cest-26 R08H2.8 Y40C5A.20
F53A2.9 zip-2 mnk-1 lsm-5 amt-4 21ur-12799 scav-3 dlhd-1 mef-2 dnsn-1 ZC250.4 21ur-13253 sek-4 Y62F5A.12 21ur-15452 F31E8.15 rbg-2 T07D4.5 R07B1.18 D1046.11 21ur-14678 M6.10 Y75B8A.41 21ur-7683 mir-55
C01G10.7 fat-3 C34H4.5 21ur-8200 T18D3.t1 ztf-13 ikke-1 Y34B4A.2 alkb-7 ceh-79 cest-33 F58F9.4 21ur-14854 M04C3.5 fil-2 F49H6.8 fbxb-58 B0507.3 F36A2.7 fust-1 F28F5.6 Y42H9B.7 Y105C5A.13 Y48C3A.25 clec-173
ctg-2 C55A6.6 T28F4.7 gtnt-28 inft-2 Y57G11C.1135 vnut-1 crh-1 pdi-1 F10G7.9 F23F12.13 adr-1 ugt-19 vpat-1 C34F6.7 mrps-17 sam-4 21ur-5281 B0334.12 lin-13 F29B9.11 ivns-1 sek-6 F25F8.6 PDB1.1
Y53C10A.20 acs-13 T22D1.22 ZK287.9 C12C8.t5 hrpk-1 F10E9.5 nhr-133 T26H5.9 K08E7.t1 K03C7.15 Y43D4A.t2 H36N01.2 gpa-9 nhr-61 F08G2.4 T08A9.t1 C32E12.7 Y38F2AR.14 F10E9.4 F32A6.t1 T22A3.11 21ur-6689 col-149 F13H8.2
drr-1 C44B12.10 fil-1 ets-10 ntfc-1 E03E2.t1 21ur-8297 F13H6.9 21ur-2168 enpl-1 F09E5.22 tomm-20 C25F6.15 21ur-5867 T24A6.20 R12E2.13 arl-7 T24A11.8 F49F1.5 rbm-3.2 acbp-1 twk-5 E04F6.17 K05F1.10 Y55F3BR.1
T09A5.17 rpl-37.1 F09E5.9 zipt-2.1 F28A12.7 T22B7.17 nhr-206 ZK858.10 cyp-13A4 T24A11.5 Y82E9BL.12 sac-2 srpa-68 lec-1 C53C11.2 Y38A10A.8 sph-1 nucb-1 E02H9.2 F57B10.17 gst-28 R09H10.5 ZK265.11 pcp-4 spp-6
igeg-2 21ur-12998 C15C8.7 mtl-1 C36B7.6 epg-9 C34E11.20 lig-4 T21B4.20 lact-2 R07G3.16 efl-1 21ur-3510 math-15 ZK742.3 lep-2 dhs-21 vab-10 F46G11.11 F22G12.8 F46H6.7 F42H10.6 F29G9.10 C26F1.13 21ur-13802
dnpp-1 hrpu-2 T19D2.10 T04C12.24 R11.t3 B0395.t1 T04C9.10 K08D8.8 gst-38 T25C12.10 sas-7 K02C4.5 duxl-1 F46G10.1 F55A11.10 snr-4 F46G10.4 sti-1 21ur-10121 W03G1.2 fbxa-74 mrpl-40 R04E5.16 mir-239.2 swsn-1
let-23 his-5 T12G3.9 sec-61.A W03A5.8 21ur-15028 R04A9.t1 21ur-11634 fbxa-32 rop-1 zfp-3 F26D11.13 K03C7.14 efr-3 F19B10.13 cyp-34A9 nhr-184 syx-2 C18A11.3 21ur-15384 dhs-30 gap-3 nhx-2 F25D7.11 srz-97
nhr-69 D2021.6 M05B5.9 sqrd-1 Y37A1B.330 xbp-1 nol-10 cmt-1 nas-39 F35E12.9 C26F1.1 F54C9.17 rps-19 apg-1 21ur-12685 tbc-6 C08F11.13 mir-8196.1 T16G1.9 C34F11.18 swsn-3 srh-2 ech-9 Y7A9C.1 K04C2.t3
unc-69 C17H12.32 ept-1 21ur-3685 21ur-2221 F08F8.7 21ur-2267 phf-14 21ur-12881 T07D3.9 din-1 cebp-2 21ur-12080 tag-124 C06C3.11 gsox-1 F56A8.10 rnf-1 mrpl-9 21ur-2546 F25H9.7 F58G6.3 atic-1 bli-4 clc-12
sta-1 szy-20 F39H11.1 R173.10 F18A11.10 edc-4 C16B8.3 T01H3.5 21ur-5156 F32A5.8 21ur-7809 ZK822.t1 R07C12.2 pinn-1 W04D2.7 nhr-84 snrp-40.1 clc-15 K02F3.15 R102.4 pho-9 F52B10.6 M02F4.t1 T28B11.11 T02C5.1
dab-1 nhr-143 K03B8.17 pac-1 abcf-2 F40F8.11 21ur-2674 fbxa-70 C15H7.6 tag-123 cox-5B W10G11.19 ncl-1 21ur-5309 acs-19 imb-3 R13H4.13 lpin-1 best-5 srlf-36 acl-8 Y39G8B.10 ZC47.8 taf-12 21ur-11678
K04F10.7 isy-1 pals-32 F28A12.6 K07A1.t1 agt-2 21ur-7484 endu-2 21ur-8325 K03B8.15 F54D1.17 hmg-20 vha-17 21ur-8796 suca-1 21ur-13651 21ur-1572 21ur-10901 mir-5550 pmt-2 C47C12.8 W10C8.13 R01H5.t1 bmy-1 21ur-9311
Y71G12B.37 vdac-1 xbx-9 F58A6.12 B0205.13 linc-138 ZK154.t5 H35N09.t1 21ur-5888 T01D3.6 R10D12.6 F10C2.3 hacd-1 gln-4 lys-6 C02B8.6 T28B4.14 lbp-6 M28.8 F23A7.t1 R08D7.4 gasr-8 F08G2.15 Y71H2AM.3 ZK154.t3
21ur-10811 lem-3 klp-13 fdr-1 cars-2 pqn-71 gstk-1 F55H12.3 gly-5 21ur-5104 C02D5.2 nhr-104 nhr-280 21ur-1067 F59A6.11 21ur-84 F37F2.4 K01A2.4 T04F3.11 serp-1.2 hgap-2 K07F5.12 rbm-12 pek-1 Y105E8A.2
gap-2 T12G3.4 21ur-13377 C27H6.5 Y92H12A.t1 F19H6.t1 B0280.19 T14F9.19 col-38 crh-2 F08G12.3 21ur-5252 T03E6.t1 kola-1 linc-142 F20G2.9 Y71G12B.30 F36D4.10 cpi-1 F45H7.t1 Y49A3A.3 hex-2 C06G4.t1 21ur-5292 C54G10.1
W01C9.6 21ur-7490 F18C5.14 pkhm-2 dnj-24 21ur-6614 ztf-27 nhx-6 Y53F4B.47 21ur-8660 F10D2.8 W04D2.14 C56E10.6 usp28 T01B4.8 hpo-6 nhr-142 nhr-226 cup-2 pqn-70 drh-3 C52B9.16 21ur-6561 rps-12 linc-78
W02B12.1 C44B7.11 snfc-5 nstp-2 Y82E9BR.3 tap-1 D1046.t1 rpl-29 T21B4.18 lact-4 F59C12.t2 21ur-9475 C33G3.t2 B0334.17 mpc-2 W01A11.1 magi-1 F02E9.5 21ur-11529 F07C6.2 Y37A1B.331 Y75B12B.12 nhr-193 Y34B4A.13 sls-2.5
ttm-1 zfr-1 shpk-1 21ur-2040 pigc-1 blmp-1 F26F4.14 W05B2.8 rsp-5 21ur-13379 chil-23 21ur-11631 21ur-10346 Y66H1A.5 unc-11 ech-6 pmp-4 rpl-9 cdr-2 D1014.4 pas-6 fah-1 ubq-1 21ur-5528 21ur-9650
fip-4 21ur-8646 21ur-11069 nhx-5 E02D9.1 C47G2.6 21ur-9455 C04E7.t1 hsr-9 C32F10.4 cct-7 gst-27 F54B11.11 unc-70 21ur-7504 C13A10.1 haps-1 mrpl-1 21ur-8177 mcm-4 K09D9.1 nhr-58 hrg-7 Y22D7AL.6 C44C10.11
21ur-12719 C10C5.4 C06H5.6 cln-3.1 F43C11.7 C53D5.5 acs-22 21ur-8976 clec-44 R10A10.3 atp-5 F41C6.9 C17D12.8 atrn-1 bet-2 slcf-1 sel-1 Y17G7B.17 ahcy-1 Y48G10A.1 C56E10.3 dpy-23 nhl-3 aqp-1 C24H11.13
F42G2.7 21ur-3137 21ur-11152 R03E9.7 F27D9.13 T26H2.15 ero-1 T26A5.10 frm-10 decr-1.1 suco-1 R04D3.13 ppm-2 Y23H5B.7 C47E8.t1 K04B12.2 max-2 K08H2.t1 B0302.5 ncr-1 hrg-6 mrpl-49 bath-36 W08E3.4 R05F9.15
rhi-1 F23D12.t1 ech-8 F52H2.14 jmjd-3.3 ears-2 trap-2 gpd-2 Y39A1A.21 C01H6.3 pmk-2 sago-1 lon-2 21ur-12308 cest-10 gldi-9 cept-1 sup-37 nduc-2 let-413 21ur-6650 cest-2.2 Y75B8A.31 crml-1 sur-7
D2096.14 21ur-2296 ipla-7 K08D8.4 mir-5553 Y105C5A.1272 C50B8.6 C50B8.7 T07D3.12 21ur-12950 praf-3 fbxa-77 sulp-2 F57F4.8 mir-77 K08F11.6 eif-2beta T10B5.4 cdf-1 acds-10 mir-75 C13C4.7 adah-1 smd-1 hadb-1
pals-34 rpl-28 T28F4.1 ifd-1 F25B5.3 mlk-1 cyld-1 21ur-13274 K01A12.t2 21ur-8477 21ur-13200 T18H9.9 Y51B9A.9 F22B3.20 F31F7.1 sls-2.2 Y56A3A.33 21ur-12331 F52F10.8 Y57E12AL.1 pqn-54 akt-2 spc-1 F46A8.1 21ur-8718
T09B4.t1 dhs-13 rsp-1 zip-1 K11H3.13 K09E9.5 R08A2.2 pbs-3 dyf-2 W07G1.25 his-59 lec-9 C31H5.4 C27A12.4 alh-9 21ur-13140 linc-34 mboa-3 C36A4.14 Y22F5A.9 spp-18 D2021.5 M88.10 W02H3.1 21ur-1418
21ur-6252 21ur-11705 par-5 Y102A11A.3 cyp-25A2 Y14H12A.4 trpl-2 F58A6.1 T28B11.18 C18H9.6 F17C11.11 cyn-5 F46G11.t1 gfi-1 C25F9.6 Y54G2A.44 elo-6 ZK1128.10 T24A11.11 Y105E8A.49 C12C8.5 spp-5 csnk-1 C48B4.3 T19D7.11
ash-2 Y37E3.29 dgk-2 C02D5.4 eif-6 C56E6.2 rfc-4 fzo-1 gst-18 F38A1.17 eas-1 F19B2.5 lpd-2 clec-170 mrpl-37 T28C6.8 21ur-6078 21ur-2859 21ur-4621 lin-38 vps-51 C14F11.14 21ur-15001 Y38F2AL.12 C03H12.1
glp-4 gst-7 atgl-1 F54C9.3 Y37A1B.t1 C49A9.4 par-1 fbxb-7 usp-14 rme-4 aat-4 ZK1193.10 F32F2.2 W09G12.7 smg-2 zip-10 sar-1 21ur-6003 T02E1.2 21ur-14693 F56C4.4 F28H6.9 K11H12.10 F21F3.6 linc-105
F18G5.6 R11B5.t2 C05B10.19 C37A2.t1 H01A20.2 tmem-184 C01B9.1 acs-14 21ur-15237 ekl-1 cest-3 clec-165 mir-5592.1 irld-13 Y49G5B.1 xdh-1 T25G12.1 ZK593.14 srw-45 Y39G10AR.11 C07E3.15 R12C12.13 C08F11.116 Y69E1A.15 lin-53
T09E11.11 farl-11 nhr-117 F37C4.6 mrpl-34 Y105C5A.15 21ur-2607 R10E8.6 smy-2 cut-5 F54D5.23 LLC1.120 F13G11.145 21ur-11395 ncs-2 Y39A1A.22 K04B12.8 21ur-13712 mcrs-1 D2024.14 hacl-1 T28D6.13 fntb-1 acox-1.3 rps-15A
Y113G7B.12 T06C12.12 cgh-1 pqn-92 21ur-8524 21ur-6856 tank-1 W07G1.19 sna-3 mbk-2 21ur-10524 clec-214 mocs-1 dct-11 fbxa-85 T12D8.5 cyp-13A8 C14F11.15 M176.14 nhr-210 met-1 pha-2 clc-21 21ur-10510 21ur-13847
deb-1 21ur-12660 R53.9 nhr-178 F54D5.3 21ur-3210 Y102A11A.1 F19G12.14 21ur-4388 C34D10.4 rps-24 ttm-5 mir-354 T04D3.t2 ceh-38 Y43F8B.14 ifc-2 T08G5.18 nkb-1 hlh-13 F48A11.4 srw-7 lec-11 C13G3.8 hphd-1
Y59A8B.24 lrpr-1 F42G8.16 rte-1 T09A12.6 R03E9.10 C01B7.9 21ur-6093 K12G11.14 pes-5 dpy-11 F53F8.10 F22A3.11 ttr-46 C25F9.9 rme-1 F47F6.13 unc-85 pgm-3 let-805 nas-24 Y24F12A.1 cpz-2 dhgd-1 C04C11.8
nhr-168 lact-6 spp-26 Y38F2AL.10 T03F7.14 dod-17 K03B8.t1 C28G1.6 mrt-2 vha-6 21ur-5138 F30D4.1 acy-3 Y23H5B.10 ZK546.20 ZK1240.2 ocrl-1 cest-34 egl-21 F55G11.7 adbp-2 F07H5.5 Y39B6A.71 F07F6.2 atp-2
ZK1240.5 ncx-7 C49F5.9 F02E9.1 mir-5549 Y38E10A.22 kola-5 dhs-3 rpl-30 gtnt-42 C43D7.7 21ur-4100 R31.7 D1054.18 mak-1 wrm-1 W04D2.13 hsp-1 21ur-14765 EGAP7.2 sucl-1 Y119D3B.23 Y52B11A.16 T16G1.18 T19A5.8
21ur-3268 ugt-53 Y92H12BR.3 C46C2.8 C25F6.16 K01A12.9 mir-239.1 ZK970.10 slc-36.2 fbxb-96 egl-44 catp-2 ubql-1 C16H3.3 Y71F9AL.10 mct-3 eps-8 F08H9.15 Y49E10.34 syf-2 sqd-1 spk-1 T28B4.t1 F57G12.3 ced-9
21ur-3731 Y40B1A.5 Y97E10C.1 klo-2 21ur-6749 misc-1 T05H4.3 T27E9.2 aagr-2 gda-1 21ur-220 pals-31 atg-16.2 Y43F8C.22 K04G2.10 ilys-5 C37C3.10 bra-1 cids-2 Y43F8B.2 Y82E9BR.14 C35B8.3 Y38C1AA.1 C14A4.7 ZK897.10
vav-1 B0495.7 F14B8.5 Y47D3B.23 F22B8.7 spp-25 bcf-1 C37E2.9 F54H5.14 B0491.11 21ur-6965 ani-3 aakg-1 his-40 apm-1 plin-1 21ur-7860 C41G7.8 F56F10.1 frg-1 ZK973.11 D2085.7 sco-1 21ur-2462 tre-1
Y71A12B.31 T10B9.12 T01B4.t4 D1007.22 Y37E3.20 ucr-1 nhr-170 wht-7 dlg-1 pqn-39 alg-2 ugt-18 R04E5.9 F46H6.12 21ur-8450 eif-3.I F21C10.11 21ur-15103 F58G1.12 cnp-3 Y37D8A.4 F59C6.18 mig-10 F29C4.9 F02E8.8
bbln-1 mrp-5 elof-1 linc-46 W09G3.7 21ur-8108 clec-23 pgap-3 21ur-14672 atad-3 F29F11.13 cpr-4 pho-14 Y45G5AM.3 T11G6.2 Y59E1B.t2 fbxa-64 Y54E10A.25 T28C12.t1 gldc-1 str-60 C26F1.3 Y92H12BR.2 WBGene00019359 K04C2.11
W03A5.2 sir-2.2 sup-6 mboa-2 hmg-6 acdh-11 F02D10.12 ztf-17 hrpr-1 fbxa-3 mir-52 dld-1 mtl-2 hosl-1 asm-3 ZK228.4 math-34 gpx-1 Y41D4B.17 rpl-18 clec-47 skr-5 nas-10 F22D3.8 smgl-2
unc-23 mfsd-8.2 C50F4.9 21ur-13 21ur-617 F47B7.10 T21H3.1 csr-1 F07E5.5 F42D1.13 21ur-15150 F46H5.2 21ur-5425 F10D2.13 R12E2.18 F26F12.11 ddp-1 tre-4 wwp-1 arrd-27 haf-3 M176.9 iscu-1 nhr-137 C54C6.7
fbxa-182 Y71G12B.35 T04A8.8 ecps-1 Y44A6C.4 kola-4 cmd-1 C35B1.5 rps-4 syx-5 zfp-1 ugt-33 F58E6.8 C06E4.6 Y56A3A.38 unc-62 21ur-14051 DL2.1 sfxn-1.5 F14B6.6 hrg-1 bbs-9 T25G12.15 C25F9.16 pro-1
czw-1 nhr-131 unc-84 21ur-2893 tram-1 pas-3 M02F4.1 C39F7.5 twk-10 C01B9.5 ari-1.4 F55H12.7 mir-248 K03H9.8 prx-13 C25F6.17 21ur-2808 trpp-10 ltah-1.2 C16H3.t1 C45G9.11 C14A11.9 lgmn-1 C27F2.9 dod-22
B0348.2 scc-1 C25F9.15 C17C3.22 rae-1 W02H5.2 F13G3.6 lipl-3 K04G2.15 K06G5.5 mdt-18 T23F6.3 ehs-1 R08B4.10 pkc-3 F36D4.5 ZC250.9 21ur-4340 21ur-735 C18E3.3 nspg-14 ZK507.t1 C07C7.3 F41H10.36 nhr-90
lys-2 T28B8.1 supr-1 F45E1.5 21ur-13202 lias-1 nra-2 aps-1 lin-54 R02D5.22 T05A6.19 gldi-3 21ur-1076 rpl-32 pbs-1 C03A3.t1 F59C6.15 K04G7.1 C31H2.4 C33A11.2 21ur-6912 F09A5.11 F37C12.10 bris-1 nhr-3
znf-782 F28H7.3 piki-1 phip-1 ets-6 C15H9.2 ZK250.13 lem-2 nhr-246 Y57G11C.5 T08B2.t1 21ur-2132 lis-1 seip-1 K09A11.t1 aman-2 rpl-41.2 F31F4.1 F32A6.12 F09E10.14 F40F9.15 21ur-14294 pcp-3 F22B7.9 eef-1A.2
sgk-1 F22B7.16 C18D11.3 T10C6.15 pqn-59 F41A4.3 21ur-10456 fbxa-80 B0348.1 vha-13 ins-7 lpd-7 F42A10.6 icp-1 tag-280 F35B12.10 nhr-179 ZC449.2 vrp-1 nhr-31 F08F3.8 K06A4.t1 C47G2.3 B0495.11 T08A9.15
F40D4.16 D1005.10 C06B8.13 F09B9.8 21ur-5959 gcy-11 21ur-8564 cah-5 21ur-4887 C37H5.16 T02B11.8 lin-2 R12B2.9 math-27 21ur-14129 T19B4.9 smy-3 Y23H5B.13 mdt-1.2 bath-47 Y57A10A.38 R08E3.3 pab-1 C28G1.t3 arrd-20
ZK1307.8 C01B7.10 T19D12.2 K02A4.13 coa-4 EGAP9.3 sec-10 ampd-1 F14H3.8 W07E6.5 cest-15 crn-4 R160.11 cyc-1 clx-1 mdh-2 dhs-7 ant-1.2 D2096.5 cyd-1 C39F7.7 cgt-3 num-1 R07B5.2 Y76A2B.8
F01G10.11 oatr-1 trap-3 fbxa-59 K11E4.t6 ugt-40 ZK563.t1 F47G4.9 par-3 fat-4 Y54F10AM.6 C16C8.17 Y94H6A.2 act-1 ugt-62 21ur-14745 C05B5.2 prx-6 T08B1.1 vem-1 ccm-2 rpt-2 ska-3 sft-4 ptp-4A2
D2024.15 sop-3 21ur-8258 F36D4.t2 nck-1 T05A6.15 Y39A1A.28 C31C9.7 T04C10.7 zipt-2.3 rpn-3 twf-2 21ur-7825 T21B4.t1 serp-1.1 osgn-1 K04C2.10 Y32H12A.8 21ur-14460 K10D11.5 T19C3.4 Y25C1A.t1 C18B12.14 B0412.7 ZK1058.9
ZK896.5 F18H3.7 angl-1 Y54E10BR.2 F38A5.2 R04B5.5 kola-2 lonp-2 coq-1 fat-6 taap-1 hsp-3 drd-50 21ur-10079 pdhk-2 ugt-7 gcy-33 scav-4 ifd-2 F42G4.6 T08B2.13 znf-598 wapl-1 F09E5.3 plc-2
tps-2 slc-25A42 fbxa-63 cpt-4 nhr-88 tag-234 21ur-583 rpl-35 dhrs-4 ubr-5 R03E9.6 WBGene00015275 aex-4 nduf-2.2 T26F2.2 ape-1 gss-1 21ur-11559 ZK783.t1 21ur-8481 hyl-2 Y53F4B.9 21ur-13770 M03A1.12 T19C4.11
K09E9.12 srz-56 Y73C8B.3 nduf-11 bath-40 21ur-9413 ver-3 R02E12.9 attf-4 dhs-9 tmem-107 ugt-31 K06A4.10 clc-13 T28F2.1 F41D9.9 R04F11.5 F28H6.7 F59G1.13 pfn-2 T19H5.6 Y75B12B.16 F17C11.15 cgt-2 srh-166
21ur-7303 K09H9.1 fbxa-21 F11H8.6 fdgt-1 maph-1.1 cyc-2.1 R07C12.4 C48B6.10 ZK697.14 fkb-2 T05A12.7 C08F8.9 C34H4.2 C15H11.11 F07A11.15 romo-1 soc-2 hecd-1 C08B11.13 T28B11.13 irg-7 mfsd-13.1 gsa-1 21ur-2239
prx-14 gmpr-1 miz-1 T03F7.7 mir-61 Y60A3A.24 21ur-7564 C14A6.16 T05F1.11 ima-2 F40D4.12 F26A3.4 cyn-3 clc-1 cth-1 spp-8 Y73B6BL.29 C54H2.10 21ur-356 21ur-1784 21ur-5998 21ur-14619 prp-4 K12C11.6 fbxa-105
tba-4 F44E7.13 F09E5.11 F01G4.6 F43E12.1 F25B4.3 pph-5 clec-218 scl-23 srx-89 pas-4 T04F8.7 Y73B6BL.282 pgm-2 fbxa-79 sid-3 F28F5.4 cyp-43A1 R12C12.9 21ur-7265 asp-3 F54D5.18 pptr-1 R10E4.1 let-522
ugt-37 F42D1.5 T19A5.13 lst-6 eif-3.C C05B10.18 tag-353 mogs-1 C52B9.15 ZK1067.10 icd-1 21ur-13268 clec-85 nhr-228 B0348.10 ugt-20 acin-1 C44B7.t1 K07E3.4 C33A12.3 tyms-1 21ur-10431 C02B4.t1 prx-1 phdh-1
K11E4.10 rps-17 gst-5 F49C5.t4 fbxa-136 pld-1 Y26D4A.21 T24B8.7 21ur-7199 mrpl-2 cyp-33C6 rpl-19 cap-1 C04A2.t1 R04F11.2 T20D4.13 C16D9.11 sre-48 M01E5.t1 dhs-18 ndk-1 vha-4 F43C9.8 inx-15 dpy-22
21ur-14662 Y6G8.2 str-7 mcm-7 Y25C1A.8 pcca-1 cbl-1 ZK1290.14 F41A4.t1 C29H12.2 21ur-8451 Y48B6A.18 C33D9.3 linc-83 ZK688.5 metl-1 F10A3.17 cnb-1 rpl-34 ZK470.2 mre-11 C34F6.11 C17H11.6 nhr-8 F58G1.11
oac-33 T28D6.t2 21ur-3937 C45E5.1 T27A3.12 Y37A1B.336 R53.10 srh-16 btb-15 R13H8.4 lid-1 dnj-16 linc-97 F41E6.15 K12D12.5 F09F7.5 mir-72 21ur-14207 R01B10.7 his-42 nhr-65 21ur-15302 fip-3 arrd-8 Y75B12B.11
C36B1.16 aqp-11 Y116A8C.29 ints-1 tra-1 ppw-1 K11E4.7 taf-4 zak-1 T04D3.t4 F28G4.3 E02H1.1 F07A11.10 R02F2.1 clsp-1 R173.9 C47D12.2 21ur-14585 21ur-9997 21ur-15294 21ur-14405 erh-1 mes-2 F57C12.2 21ur-10581
C25F9.5 K02B9.7 mir-63 C25F9.14 B0491.t1 21ur-2740 F54E2.1 ZK484.11 F46G11.14 lin-46 Y42A5A.1 Y38F2AL.8 C25F9.10 C34H3.13 cyp-13A2 21ur-4228 mir-8186.2 F48G7.10 sec-3 cpz-1 C55B6.6 hrg-4 C29F9.2 B0507.2 21ur-13539
oac-53 K10D11.3 azin-1 abt-4 C04H5.9 F49D11.t2 C08G9.9 Y68A4B.3 Y14H12A.3 Y105C5B.t1 nhr-49 C06A12.19 Y6G8.5 aagr-1 gln-1 C10F3.15 Y105C5A.1268 C14A4.6 R10E9.3 H28G03.2 Y22D7AL.10 F13D11.7 C31H2.6 pqn-42 ZK632.4
C16D9.13 21ur-2031 cars-1 unc-43 rde-4 ragc-1 F28A12.9 cht-6 poml-3 nhr-105 C30E1.8 K03H1.7 T19H5.4 T25E4.3 acox-3 clec-55 21ur-6917 fbxa-158 ttx-7 nhr-64 mir-5595 21ur-7761 F35D11.4 21ur-14944 tmem-135
B0393.10 F57G8.t1 H20E11.3 F53F8.t1 F25G6.9 sptl-3 C02B4.t2 21ur-25 sma-5 cest-4 chca-1 21ur-10927 C41C4.9 Y6G8.9 nrde-2 sin-3 T13H2.7 F49C5.15 C17H12.5 enee-1 K01D12.18 col-63 F21C10.10 arv-1 D1022.4
nhr-45 ctf-4 acl-5 cept-2 cest-1.2 F54F2.13 ZC395.12 glc-1 F40B5.2 F39C12.6 ttr-44 F37C4.5 spcs-2 F49F1.16 F56A12.8 cct-8 lido-16 F11E6.6 21ur-8415 C49A9.10 21ur-10461 sls-2.17 F21D5.3 21ur-936 alh-5
Y47H9C.14 arrd-3 mir-66 F31D4.2 mys-4 T03E6.13 Y39G8B.12 mir-2216 T10B5.7 F42A10.7 sri-5 F35C5.1 F56F3.10 R11H6.2 F44E7.5 C45B2.3 F19B2.6 Y17G7B.8 cpr-1 F18C5.13 F16A11.9 prk-1 C18F10.7 npa-1 gfl-1
hsp-60 21ur-7554 ceh-7 Y105C5B.t4 hsp-6 Y113G7A.13 B0285.14 T10B5.3 F34H10.7 K08B5.t1 K04A8.1 rps-15 tag-321 21ur-10722 R11.t2 nhr-101 21ur-12452 21ur-14251 eif-1.A snt-2 F52F10.9 R10E11.5 21ur-6866 Y69A2AR.28 C49A9.9
lgg-1 21ur-6692 thoc-7 R03G8.4 nkcc-1 21ur-13033 21ur-14571 F58H1.3 21ur-13030 F29D10.7 hpo-18 ZK1290.5 Y15E3A.8 F25E5.8 syd-2 Y57G11C.t1 K06A5.10 C35A11.4 bcat-1 K08C7.7 haf-9 T11F9.24 bath-25 vgln-1 F54F11.6
R10E11.10 ipla-3 fbxa-190 scl-20 H21P03.8 F11A5.15 Y105C5A.1278 C28G1.t1 clec-143 C18G1.9 anc-1 Y4C6B.3 21ur-4109 E02C12.6 21ur-14906 21ur-15484 H34I24.2 F52C9.10 ifb-2 vha-8 Y54E5B.6 C05E11.3 Y39G8B.2 21ur-13704 F38B7.15
21ur-7882 acbp-6 ZK418.7 F42D1.t1 C28H8.14 C41C4.11 pals-20 srr-6 C16D9.12 psf-1 T19E7.25 K07A9.5 txt-9 F20G2.5 K06B9.2 ZK1055.5 Y39B6A.43 F46G11.t2 21ur-12279 F52C9.t1 nipi-3 F01D4.5 Y105C5B.9 rab-1 D2005.4
kin-3 K09F6.7 21ur-11274 str-249 B0244.7 clec-78 T10B5.13 Y39G10AR.16 clec-150 nsph-2 wrt-7 C03A7.13 unc-14 F37F2.2 slrp-1 rha-1 C42D8.1 Y57G11C.1146 W10C8.9 F53C11.4 lsm-7 F54D10.5 F39D8.3 mecr-2 nrfl-1
col-8 samt-1 svh-5 T22B7.7 inpp-5K csb-1 tat-4 mtm-5 gfat-1 comt-2 gcs-1 vps-13A F31E8.8 alg-5 C34H3.5 R06C1.10 K01G5.11 rom-5 21ur-12914 aakg-5 T07D3.5 dct-16 C05D12.3 mgrn-1 npp-6
atg-9 lea-1 phb-2 F33D4.4 21ur-6544 C32D5.11 anr-43 dnj-11 rps-28 21ur-15567 K07G5.5 K09E10.5 C10C6.8 F11G11.5 swp-1 set-21 hrpu-1 vps-28 M05B5.7 cyk-4 F59F3.10 21ur-8891 B0395.3 nduf-9 nhr-151
nosr-1 let-70 tos-1 21ur-10477 21ur-13201 21ur-12422 zip-11 clec-76 F13G3.13 C31C9.6 K04C2.t1 rab-7 sup-39 lelo-2 aat-7 21ur-7542 nhr-213 linc-119 cee-1 fbxa-82 21ur-13755 F23F1.5 21ur-9975 cccp-1 F09G2.2
F10G8.8 mrps-31 C07D8.6 21ur-5541 T10B10.14 K09E2.3 nhr-255 linc-150 glct-6 Y37E3.27 F10D7.5 linc-123 F42H10.9 C05A9.11 rpl-14 C08B6.14 21ur-12756 K02D10.1 fbxa-35 T19D12.1 21ur-14753 T26C11.t1 21ur-15511 B0546.4 T12G3.2
R13A1.13 Y7A9D.62 D2021.4 math-33 lsy-22 galt-1 R12B2.10 W03C9.9 ZC443.4 F46F3.23 ech-4 ani-1 21ur-9242 cnnm-3 cct-1 ipla-6 pqn-65 F55A12.5 phm-2 21ur-12798 F13H6.8 C25F6.22 F46H6.5 F58D5.t1 erfa-3
vbh-1 K09C4.1 Y55F3BR.17 unk-1 wdr-62 pqbp-1.2 21ur-4977 F48G7.4 K03C7.11 C05D2.8 C32A3.7 txdc-9 raga-1 linc-84 cdk-4 W01A8.2 K06G5.10 21ur-10941 cdk-5 lsy-12 F41G3.18 Y54G2A.t5 ZK1037.6 21ur-6184 21ur-5791
21ur-5389 cbp-2 arid-1 linc-92 hst-2 C47E8.4 tcab-1 ifbp-1 dpm-3 T18D3.14 gst-33 K05C4.7 C33G3.4 Y51H4A.939 21ur-8209 21ur-12251 cor-1 Y54G2A.28 T24A11.10 gcsh-2 R09F10.16 npp-19 WBGene00195249 ckc-1 T10B10.t2
M04B2.4 fic-1 sym-4 Y14H12A.2 F41G4.10 21ur-7052 T21B6.6 gei-4 T26H5.8 C24A1.5 linc-135 C53D6.11 C06A6.4 ugt-32 F01D5.14 ZC8.6 fbxa-54 C02F4.9 Y39B6A.t8 T19A5.12 21ur-7665 flcn-1 cpt-1 pqm-1 C35E7.4
aprt-1 catp-5 dpsm-1 21ur-13979 R03G8.3 21ur-10270 eif-3.J Y62H9A.15 21ur-12215 arx-3 maf-1 mog-4 evl-14 fcho-1 cest-25 uba-5 F07F6.8 T27D12.10 cln-3.3 W06H8.6 math-41 lro-1 C54G4.16 icd-2 rpl-12
pals-24 F44E5.4 R05D7.9 bir-1 clec-60 mig-5 lido-7 sma-10 ift-43 clp-6 C26E1.2 C46G7.1 cyp-33C4 R13G10.5 Y22D7AR.6 C52E4.8 mab-3 Y53G8AM.8 F08H9.11 aars-1 ogt-1 Y38F2AR.12 C01F6.13 W07G4.5 aak-2
